# lncRNA catabolic process (GO:0110064)

Organism: Mus musculus
Source: miEAA, GO Annotations indirect mature

microRNAs (3):
- mmu-miR-17-5p
- mmu-miR-136-5p
- mmu-miR-30e-5p
